Disease: Ventricular Septal Defect 2
Species: Rattus norvegicus
Database: Rat Genome Database disease ontology annotations
Identifier: DOID:9007054
Synonyms: VSD2
Parent terms: is a ventricular septal defect
Evidence codes: ISO sequence orthology

Genes annotated directly (1):
- Cited2 (Cbp/p300 interacting transactivator with ED-rich tail 2): ISO from OMIM; ISO from ClinVar PMID:25741868
